# hsa-miR-4766-5p

Organism: Homo sapiens
Source: Harmonizome dataset TargetScan Predicted Conserved microRNA Targets
Set type: microRNA
Association: target gene-microRNA associations predicted using conserved miRNA seed sequences
Measurement: association by computational motif search

Genes (668):
SPICE1, SRPX2, C6orf62, TSLIG1, SPINT2, RBM25, ARV1, GLYR1, ATP6V0A2, CYP7A1, RABEPK, COX8C, KRT12, ACTN4, CYP4X1, SLC4A4, AGBL3, RECK, MAGEL2, KLHL15, JPH4, SYT14, ZNF32, ZNF236, CHRNE,
B3GALT1, DPPA2, POLR2M, ZNF26, TLR5, KCNN2, BDNF, CADM2, NEDD9, PRPSAP1, DNAJB3P, UFM1, CHD9, CMKLR2, KICS2, GCOM1, CDK12, OSBPL6, ZFTA, ZDBF2, FSIP1, RPA2, SLC17A8, SLFNL1, MAPK9,
DPYS, MAD2L1BP, GPR82, ANKRD11, TCAF1, KRTAP13-2, SLC22A5, TBC1D4, DHTKD1, HSPH1, PFKFB3, TNFSF8, SPART, UTP25, POU2F3, PCDH7, COPS3, DAG1, C1orf56, EBF2, FZD4, FAM221B, CCDC102B, GLI3, SRRM1,
ZNF25, SETX, MTF1, LIG3, TXLNG, FDFT1, PRR9, DUSP4, SH3GL2, EIF4H, GTF2H1, HPGD, GID4, GRB10, MTMR4, TFRC, BBX, GABRA5, HOXC4, ZNF280C, WDR33, PPP1R8, GLE1, VPS35, AHDC1,
ANKRD12, PRKCA, FOXE1, GSR, SOCS4, CMIP, TMEM263, TOR1AIP1, HTR7, GNB4, CCDC71, ADAMTS16, PNISR, LRP6, PBX1, RMI1, LRP2BP, PLAGL2, CLEC1A, CPSF2, SAMD5, GJA5, MYO3B, NCBP3, SLC17A7,
AFF3, FNDC5, TAFA5, ZYG11B, FAT4, EXTL1, ITGA10, RBFOX2, NAV1, PAK2, RABEP1, ZFP36L1, SUN1, ZNF217, ARHGEF9, SLC66A3, BMPR1A, GRIA2, RGS7BP, DERL1, ACE2, AGTR2, MAPK10, PXDN, JAG2,
CALCR, MAT2B, VGLL3, RFX5, SOCS6, PTGR3, FZD3, HOOK3, PLET1, KIF5A, CACNB1, ZNF280D, ZBTB7A, SPTY2D1, ATG13, PDLIM3, STX16, MCTP2, FGF9, PCYOX1, SMCO4, FXR1, ARHGEF7, SYN3, VCAM1,
AKIP1, GOLGB1, MSN, UST, SMLR1, PTX3, TWF1, ESRRG, EPHA5, SFRP2, IFT20, AUTS2, FBXO40, E2F3, ZNF667, CEP41, ARMCX3, UVRAG, BAG5, BCL7A, PLCXD3, ZBTB7C, SCFD1, SMARCC2, RASAL2,
FGFR2, CAPRIN1, DYRK2, BASP1, ADGRL1, SLC7A14, GNG2, ISCU, MEX3A, MORF4L2, SEMA3A, ASPNAT, IQSEC1, FMO2, NYAP1, PRRT4, MRE11, CDC27, BHLHE40, PSMA2, FBXL17, HCN1, ARIH1, ROBO1, PTPN14,
PROSER1, SPRED1, DORIP1, RAP1B, AMOT, TMT1A, STAT5B, ERGIC1, DCUN1D5, SETD7, MAT2A, ADAM17, SH2B3, THAP3, SCD5, RLIM, CCDC126, CACNG2, SYNPO2, ZNF3, CDC50A, TNFAIP8, SMC1B, TCF20, ARHGEF28,
DCUN1D4, UBE2K, MTDH, SYVN1, TAF5L, N4BP2, LRRC32, CYFIP2, SON, UBE2H, FLVCR1, SH3KBP1, LRTM2, RAB37, MED8, THUMPD3, DOCK5, CRB3, ADNP2, BCL2L13, STXBP5L, MSANTD3-TMEFF1, CIT, ITM2C, LCLAT1,
MAFK, CCSER1, TMEFF1, CHD5, IMPACT, NUDT4, CSMD2, KHNYN, XYLT1, ACVR2A, CD28, CIB2, BAG2, ELAPOR1, ADAMTS19, UNC5D, DELE1, B4GALNT4, TENM2, RAB1A, TFAP2B, RECQL, IMPG2, TRA2B, ELAVL1,
QSER1, SOCS7, SMC6, EXTL3, EPC2, SERBP1, NAB2, SENP5, CELSR2, DOP1B, USF3, PPP1R3B, FAM120C, AARD, NACC2, UBAP2L, AGBL4, KCNJ3, SLC38A1, NADK, NGDN, KLHL14, PIN4, MRTFB, BMAL1,
NAA30, NEDD4L, DNAJC10, OSER1, ARHGEF6, ZC3H4, RNF44, PPM1H, KCTD18, FBXO22, PDPK1, STAM2, CDH2, ZNF322, CCDC85C, IRX1, ZNF654, RAB2A, PLEKHA6, NLGN1, TMEM185B, CBX6, CEP44, NIP7, DTWD1,
TEAD4, ZNF384, PSMD5, SNX27, NRF1, CXCL9, SMCHD1, CDK13, DBR1, PRAME, SCAI, ITGB8, CLDN19, TENM1, RIMBP2, FARP1, CACNA1C, RAB3IP, PEX2, RBBP4, SLC7A1, ERCC6L2, OGT, RNF41, PIGA,
SRC, TXNIP, FBXO9, IAPP, TMEM87A, DIDO1, GATAD2B, HYCC2, ETS2, SPRY4, PAM, KDM1B, KNG1, SLC30A4, CPEB3, TXLNB, LEMD3, ANGEL1, TEX264, EFNA5, H2AC12, DDX46, TMEM213, BCL2, ZFHX3,
GCC2, H2AC15, SIX4, ENOX2, LCOR, H2BC8, CREBZF, METAP2, H2BC1, H2AC14, DNMT3B, BAG4, ITGA6, CALML4, CCND1, H3C12, H3C2, H2BC18, H2AC1, NR4A2, KALRN, H2AC17, H2AC16, NPTX1, SBF2,
UNC5C, KCTD2, HHEX, PPP1R9A, H2AC13, AFF4, H3C4, XPO5, APC, H1-2, H2AC8, PLCB4, NRG2, WDR76, PIK3C2A, H1-3, UBFD1, H2BC13, PRKAB2, H3C13, ARID4A, H2AC7, F2RL1, ACADSB, SFXN1,
NAB1, OPRK1, KLF12, MIDN, ERN1, RNF14, PRR5L, SORL1, H3C10, NFAT5, H3C7, H2AC4, ARHGEF17, H2BC21, H3C3, C5orf22, H3C1, ACOX1, GPBP1, ENTPD7, PDCD1LG2, KPNA3, H3C14, H3C15, NDRG3,
ZBTB33, TRAF6, CUX1, TNRC6C, HIF1AN, H1-4, SLC16A12, FBXW7, GPR155, H2AC19, H2AC18, ELAVL2, H1-5, ALX4, C22orf23, H3C11, TSTD3P, FAM135B, H2BC15, H2AC6, KPNA6, GAREM1, H2AC25, RIC3, LMO4,
NAP1L1, RAP1GAP, SOX11, RIOX1, CD44, DCX, BCAP29, TMEM182, CTBP2, LMLN, TXNDC16, STAG2, SPPL3, COL4A4, PHIP, FMN1, GLCE, GCNT4, H2BC14, EBF3, ANKRD13C, NSD2, TMF1, RALGAPA2, ARHGAP29,
ZNF704, GRSF1, APCDD1L, KPNA1, C10orf88, DOCK3, SYNCRIP, KCTD7, AKAP13, NSD1, GDNF, SMG7, ZNF566, STXBP5, ATXN7L1, RHOQ, SMAD4, SKI, TRAF3, SHISA7, MCF2L, MYO5A, THSD7A, ANKRD28, SPRING1,
SUDS3, KLF8, FHDC1, DCLK3, CCPG1, PHF21A, OTUD3, FAM53A, CXADR, DCC, DHX33, KCNQ5, ANK3, SLC39A14, GXYLT1, SRRM4, CYB561D1, SIDT2, CYP4V2, MACC1, ZDHHC20, AAK1, MR1, KPNA4, SP8,
NRK, GRAMD4, NR2C2, SPTLC2, SNTB2, GK5, BAZ2A, ZBTB43, AEBP2, HLF, STX17, CBX5, C1GALT1, SSR1, ZNF516, DYRK1A, SAMTOR, NR3C1, KMO, SPOCK1, PAPOLG, YAF2, MGAT3, SH3PXD2A, HS6ST1,
CELF3, SHB, KIAA0232, INO80D, L1CAM, NSL1, ZDHHC21, CASK, TRPS1, LIN7C, MAP3K20, ATXN7, MMAA, TCF4, MCTS1, ZDHHC3, CPD, BNC2, LARP4B, TMEM106B, SLC39A9, GFPT1, DOK6, NEGR1, KATNAL1,
ABL2, NFIA, LPGAT1, CDH6, BTG1, SLC15A2, BEND4, RAB22A, POLR2F, TANC2, PTAR1, NLN, HDAC4, BCLAF1, TMEM135, TENT4B, FOXK2, CILK1, CPLX2, SP1, MED12L, C19orf12, VDR, UHMK1, NFIB,
QKI, TAOK1, LRATD1, GABRB2, SRL, SELENOI, EEF2K, HIC2, SPRY3, SSH2, MCC, MNT, AKAP11, CNOT6L, THSD4, AKT2, VPS53, PRICKLE2

Link: http://www.targetscan.org/cgi-bin/targetscan/vert_70/targetscan.cgi?mirg=hsa-miR-4766-5p
